tRNA maturation pathway
Homo sapiens, Rat Genome Database Pathway Ontology annotations

Processing of the initial tRNA transcript, including splicing of intron-containing pre-tRNAs and multiple modifications to produce the mature tRNA molecule that is exported to the cytoplasm.

Identifier: PW:0001573
Parent terms: is a RNA maturation pathway; part of RNA polymerase III transcription pathway
Evidence codes: TAS traceable author statement

Genes annotated directly (19):
- TSEN54 (tRNA splicing endonuclease subunit 54): TAS PMID:25071838
- RTCB (RNA 2',3'-cyclic phosphate and 5'-OH ligase): TAS PMID:25071838
- SSB (small RNA binding exonuclease protection factor La): TAS PMID:21572561
- RPP30 (ribonuclease P/MRP subunit p30): TAS PMID:19931535
- POP7 (POP7 ribonuclease P/MRP subunit): TAS PMID:19931535
- RPP40 (ribonuclease P/MRP subunit p40): TAS PMID:19931535
- RPP38 (ribonuclease P/MRP subunit p38): TAS PMID:19931535
- POP5 (POP5 ribonuclease P/MRP subunit): TAS PMID:19931535
- TSEN34 (tRNA splicing endonuclease subunit 34): TAS PMID:25071838
- RPP25 (ribonuclease P/MRP subunit p25): TAS PMID:19931535
- ELAC1 (elaC ribonuclease Z 1): TAS PMID:21572561
- RPP21 (ribonuclease P subunit p21): TAS PMID:19931535
- ELAC2 (elaC ribonuclease Z 2): TAS PMID:21572561
- TSEN2 (tRNA splicing endonuclease subunit 2): TAS PMID:25071838
- TSEN15 (tRNA splicing endonuclease subunit 15): TAS PMID:25071838
- CLP1 (cleavage factor polyribonucleotide kinase subunit 1): TAS PMID:25071838
- POP1 (POP1 ribonuclease P/MRP subunit): TAS PMID:19931535
- POP4 (POP4 ribonuclease P/MRP subunit): TAS PMID:19931535
- RPP14 (ribonuclease P/MRP subunit p14): TAS PMID:19931535
